# ribonucleoside-triphosphate reductase (thioredoxin) activity

Organism: Escherichia coli K-12
Source: Gene Ontology annotations
Aspect: molecular function
Evidence codes: IBA biological aspect of ancestor; IDA direct assay; IEA electronic annotation

Catalysis of the reaction: [thioredoxin]-disulfide + a 2'-deoxyribonucleoside 5'-triphosphate + H2O = [thioredoxin]-dithiol + a ribonucleoside 5'-triphosphate.

Genes annotated directly (1):
- nrdD (anaerobic ribonucleoside-triphosphate reductase): enables, IDA PMID:7929317; IEA; IBA

Complexes and other annotated entities (1):
- nrdD class III anaerobic ribonucleotide reductase complex: enables, IDA PMID:1570768

Identifier: GO:0008998
Synonyms: ribonucleoside-triphosphate reductase activity
Parent terms: is a oxidoreductase activity, acting on CH or CH2 groups, disulfide as acceptor
